Set: PE(15:0/24:0)
Species: Homo sapiens
Database: Harmonizome dataset HMDB Metabolites of Enzymes
Link: http://www.hmdb.ca/metabolites/HMDB08914
Set type: metabolite
Association: protein-metabolite associations by manual literature curation
Measurement: association by literature curation

Genes (42):
ABHD4 ATP10A ATP10B ATP10D ATP11A ATP11B ATP11C ATP8A1 ATP8A2 ATP8B1 ATP8B2 ATP8B3 ATP8B4 ATP9A CEPT1 NAPEPLD PEBP1 PEBP4 PEMT PISD PLA2G10 PLA2G12B PLA2G1B PLA2G2D PLA2G2E
PLA2G2F PLA2G3 PLA2G4A PLA2G4B PLA2G5 PLA2G6 PLD1 PLD2 PLD3 PLD4 PLSCR1 PLSCR2 PLSCR3 PLSCR4 PLSCR5 PLTP SELENOI
